Organism: Canis lupus familiaris
Source: Gene Ontology annotations
Aspect: biological process
Evidence codes: IEA electronic annotation

Genes annotated directly (2):
- PBLD (phenazine biosynthesis like protein domain containing): involved in, IEA
- TRIM56 (tripartite motif containing 56): involved in, IEA

Further genes annotated to more specific terms (73):
- ATG12 (autophagy related 12)
- ATG5 (autophagy related 5)
- BANF1 (barrier to autointegration nuclear assembly factor 1)
- CACTIN (cactin, spliceosome C complex subunit)
- CGAS (cyclic GMP-AMP synthase)
- CHUK (component of inhibitor of nuclear factor kappa B kinase complex)
- CTPS1 (CTP synthase 1)
- DDX56 (DEAD-box helicase 56)
- DHX33 (DEAH-box helicase 33)
- DHX35 (DEAH-box helicase 35)
- DHX36 (DEAH-box helicase 36)
- DHX58 (DExH-box helicase 58)
- DHX9 (DExH-box helicase 9)
- GAPDH (glyceraldehyde-3-phosphate dehydrogenase)
- GPATCH3 (G-patch domain containing 3)
- GSK3B (glycogen synthase kinase 3 beta)
- HAVCR2 (hepatitis A virus cellular receptor 2)
- HMGB2 (high mobility group box 2)
- HSP90AA1 (heat shock protein 90 alpha family class A member 1)
- HSPD1 (heat shock protein family D (Hsp60) member 1)
- IFT54 (intraflagellar transport 54)
- IKBKE (inhibitor of nuclear factor kappa B kinase subunit epsilon)
- ILRUN (inflammation and lipid regulator with UBA-like and NBR1-like domains)
- IRAK1 (interleukin 1 receptor associated kinase 1)
- IRF1 (interferon regulatory factor 1)
- IRF3 (interferon regulatory factor 3)
- ISG15 (ISG15 ubiquitin like modifier)
- KAT8 (lysine acetyltransferase 8)
- KLHL22 (kelch like family member 22)
- MAVS (mitochondrial antiviral signaling protein)
- MORC3 (MORC family CW-type zinc finger 3)
- MPHOSPH8 (M-phase phosphoprotein 8)
- MYD88 (MYD88 innate immune signal transduction adaptor)
- NMBR (neuromedin B receptor)
- NPLOC4 (NPL4 homolog, ubiquitin recognition factor)
- OAS1 (2'-5'-oligoadenylate synthetase 1)
- OAS2 (2'-5'-oligoadenylate synthetase 2)
- OAS3 (2'-5'-oligoadenylate synthetase 3)
- PLCG2 (phospholipase C gamma 2)
- POLR3A (RNA polymerase III subunit A)
- POLR3B (RNA polymerase III subunit B)
- POLR3C (RNA polymerase III subunit C)
- POLR3D (RNA polymerase III subunit D)
- POLR3F (RNA polymerase III subunit F)
- PTPN22 (protein tyrosine phosphatase non-receptor type 22)
- PTPRS (protein tyrosine phosphatase receptor type S)
- PYCARD (PYD and CARD domain containing)
- REL (REL proto-oncogene, NF-kB subunit)
- RELB (RELB proto-oncogene, NF-kB subunit)
- RIOK3 (RIO kinase 3)
- RNF125 (ring finger protein 125)
- SETD2 (SET domain containing 2, histone lysine methyltransferase)
- SIGLEC1 (sialic acid binding Ig like lectin 1)
- SYK (spleen associated tyrosine kinase)
- TANK (TRAF family member associated NFKB activator)
- TASOR2 (transcription activation suppressor family member 2)
- TBK1 (TANK binding kinase 1)
- TICAM1 (TIR domain containing adaptor molecule 1)
- TICAM2 (toll like receptor adaptor molecule 2)
- TLR3 (toll like receptor 3)
- TLR4 (toll like receptor 4)
- TLR8 (toll like receptor 8)
- TLR9 (toll like receptor 9)
- TOMM70 (translocase of outer mitochondrial membrane 70)
- TRAF3IP3 (TRAF3 interacting protein 3)
- TRAIP (TRAF interacting protein)
- TRIM27 (tripartite motif containing 27)
- TRIM28 (tripartite motif containing 28)
- TRIM65 (tripartite motif containing 65)
- UFD1 (ubiquitin recognition factor in ER associated degradation 1)
- YY1 (YY1 transcription factor)
- ZC3HAV1 (zinc finger CCCH-type containing, antiviral 1)
- ZCCHC3 (zinc finger CCHC-type containing 3)

GO term: regulation of type I interferon production
Any process that modulates the frequency, rate, or extent of interferon type I production. Type I interferons include the interferon-alpha, beta, delta, episilon, zeta, kappa, tau, and omega gene families.
Identifier: GO:0032479
Synonyms: regulation of type I IFN production
Parent terms: is a regulation of cytokine production
Regulates: regulates type I interferon production
Child terms with annotated genes: negative regulation of type I interferon production (27); positive regulation of type I interferon production (48); regulation of interferon-alpha production (15); regulation of interferon-beta production (33)
